viable branched, elongated, multiseptate vegetative cell
Schizosaccharomyces pombe, PomBase single-locus phenotype annotations

A cell morphology phenotype observed in the vegetative growth phase of the life cycle in which a cell is viable, forms one or more branches near a septum, is elongated, and has more than one septum.

Identifier: FYPO:0003500
Synonyms: viable branched, elongated, multiseptate cell during vegetative growth; viable branched, long, multiseptate cell
Parent terms: is a branched, elongated, multiseptate cell; is a viable elongated multiseptate vegetative cell; is a viable branched, elongated vegetative cell
Child terms with annotated genes: viable branched, swollen, elongated, multinucleate, multiseptate vegetative cell (1)

Genes whose perturbation gives this phenotype (6):
- sep1 (DNA-binding forkhead transcription factor Sep1): sep1-1 (unknown, Not assayed or wild type, microscopy) PMID:10491317; sep1-1 (unknown, Not assayed or wild type, microscopy) PMID:8505375; sep1delta (deletion, cell growth assay) PMID:10491317
- spt8 (SAGA complex subunit Spt8): spt8delta (deletion, microscopy) PMID:19473263; sep9-307 (partial_nucleotide_deletion, Not assayed or wild type, microscopy) PMID:19473263
- pmk1 (MAP kinase Pmk1): pmk1delta (deletion, microscopy) PMID:9135147
- imp2 (F-BAR domain protein Imp2): imp2::ura4 (disruption, Not assayed or wild type, cell growth assay) PMID:9786952
- ase1 (antiparallel microtubule cross-linking factor Ase1): ase1delta (deletion, microscopy) PMID:15647375
- act1 (actin): act1-16 (amino_acid_mutation, Not assayed or wild type, microscopy) PMID:10371213

Further genes annotated to more specific terms (1):
- pck1 (protein kinase C (PKC)-like Pck1)
